Organism: Xenopus tropicalis
Source: Gene Ontology annotations
Aspect: biological process
Evidence codes: IBA biological aspect of ancestor

Genes annotated directly (1):
- akap6 (A-kinase anchoring protein 6): involved in, IBA

GO term: regulation of relaxation of cardiac muscle
Any process that modulates the frequency, rate or extent of relaxation of cardiac muscle.
Identifier: GO:1901897
Parent terms: is a regulation of relaxation of muscle
Regulates: regulates relaxation of cardiac muscle
